Organism: Aspergillus nidulans FGSC A4
Source: Gene Ontology annotations
Aspect: cellular component
Evidence codes: IEA electronic annotation; ISS sequence or structural similarity

Genes annotated directly (2):
- cnxH: part of, IEA; ISS
- cnxG: part of, IEA; ISS

GO term: molybdopterin synthase complex
A heterotetrameric protein complex that catalyses sulfur transfer from the sulfur carrier subunit of molybdopterin synthase to precursor Z to synthesize molybdopterin as part of molybdopterin cofactor (Moco) biosynthesis. In E. coli the subunits are MoaE and MoaD; in human, MOCS2B and MOCS2A. Moco biosynthesis and its constituent molecules are evolutionarily conserved.
Identifier: GO:1990140
Synonyms: molybdopterin converting factor complex; MPT synthase complex
Parent terms: is a sulfurtransferase complex
